rafts
Homo sapiens, Harmonizome dataset GeneRIF Biological Term Annotations

Set type: biological term
Association: gene-biological term associations from literature-supported statements describing functions of genes
Measurement: association by literature curation

Genes (246):
MCHR1, ADAM10, EPB41L2, FCGR1A, TGFBR2, CTLA4, LYPD6, SLC10A2, CBLB, CD24, SLC8A1, TNFRSF1A, SLC6A4, SLC6A9, MMP14, SLC12A5, PTPN6, LAT, MIR181A1, CAV2, NHERF1, KCNN3, KLRK1, APOA1, CFTR,
BACE1, ARID3A, MMP17, ULBP3, ITGB4, CD82, BECN1, PLD1, RAC1, CDC42, SRC, KCND2, SLC12A2, IL4, ADCY6, CD38, TNFRSF14, SPTA1, MS4A1, RAB5A, VEGFA, ADAM17, CD151, PTGIR, TBXA2R,
FYN, GNAQ, MET, ITGB3, FASLG, IL13, PROM2, NECTIN1, CLEC1B, BDKRB1, LCK, DPP4, BDNF, FCGR2A, RAP2B, COL23A1, NR1H2, IGF1R, F3, NUCLEOLIN, ADRA1A, ITGA6, ABCB9, PRKCB, FLOT2,
RGS4, EZR, GNA12, RAP1B, P2RX1, STIM1, IL2, FN1, P2RY12, LGALS4, MME, CLTC, STAT3, PIK3CA, PSAP, GNRHR, CNR1, SNCA, LINGO1, CAVIN1, NOS3, GP6, CXCR4, RFTN1, RARA,
IL18, MDGA1, C3, DNM2, CD36, CD247, CAPN2, RHOA, GRB2, OXTR, PTK2B, CYBB, DCC, LYN, ULBP2, BST2, CD28, SGMS1, PSPN, CD4, KCNH2, IL1R1, CLEC2B, SCP2, FAS,
HLA-G, CD244, ANXA2, LGALS9, CXCL12, PTAFR, CD44, PRIMA1, RAB1A, FCER1G, ABCB4, LRP1, TNFSF10, PTPRC, NFKB1, MAPK14, STAT1, HTR7, SELE, PTPRZ1, TRPV5, HSPA1A, AP2A2, CASP8, FADD,
PDE5A, ATP2B4, JAK2, PLA2G5, TRPC1, P2RY1, CD74, PLPP3, ULBP1, NFASC, AQP2, CNR2, CSK, TLR5, TLR2, FCGR3A, TFR2, CDH2, DSG3, IL15RA, ZAP70, PHB1, PLSCR1, PAG1, CXCL8,
MICA, BDKRB2, CD40, ITGB2, PRNP, LAX1, AKT1, TNK2, PARK7, ITGA5, LCP1, ANXA7, SYK, PLPP1, TNFRSF10B, PROM1, ABCB1, FCGR2B, STOM, PLAUR, CD9, TRPC6, PSEN1, KDR, NR1H3,
IL2RA, ITK, HSPA4, TNFRSF10A, CD2, MVP, PIP5K1A, CD40LG, GNA13, ABCC1, CD226, CD48, SMPD1, PAK2, ITGB1, GFRA4, CSF3R, TUBA4A, SRI, MMP9, CBL, SCARB1, CAV1, ICAM1, AKAP12,
LSR, SLC9A1, CEACAM1, TGFB1, EGFR, ANXA6, CASP3, FLOT1, AKAP5, CD3E, GRM1, LRP6, ADCY8, IL10, RET, ORAI1, CD1A, CEACAM8, APP, TNF, ESR1
